# Mxd1 (MAX dimerization protein 1)

Organism: Mus musculus
Source: TFLink, small- and large-scale evidence

Targets (1):
Bcl6
